Organism: Homo sapiens
Source: Enrichr library BioPlex 2017
Set type: proteins that physically interact with the named protein or belong to its complex
Resource: http://bioplex.hms.harvard.edu/

Genes (13):
ATP2B2, CHRNA9, EIF2B2, FGL1, GRAMD2B, KCNA10, KCNA5, KCNA6, KCNQ2, SLC39A12, SLC39A4, SLC39A9, SLC7A1

Gene set: GOLM1
